Porcine epidemic diarrhea virus CV777: curated Gene Ontology annotations
Source: UniProt-GOA
Evidence codes: EXP inferred from experiment; IDA direct assay; IPI physical interaction; ISS sequence or structural similarity

identical protein binding (molecular function, GO:0042802)
- rep (Replicase polyprotein 1ab): enables, IPI with UniProtKB:P0C6Y4-PRO_0000037377 PMID:29925659

methyltransferase cap1 activity (molecular function, GO:0004483)
- rep: enables, ISS

protein binding (molecular function, GO:0005515)
- rep: enables, IPI with UniProtKB:P0C6Y4-PRO_0000037376 PMID:33024972; enables, IPI with UniProtKB:P0C6Y4-PRO_0000037375 PMID:33024972

symbiont-mediated suppression of host NF-kappaB cascade (biological process, GO:0085034)
- 1a (Replicase polyprotein 1a): involved in, IDA PMID:28715653
- rep: involved in, IDA PMID:28715653

symbiont-mediated suppression of host cytoplasmic pattern recognition receptor signaling pathway via inhibition of IRF3 activity (biological process, GO:0039548)
- 1a: involved in, IDA PMID:26773386
- rep: involved in, IDA PMID:26773386

host cell cytoplasm (cellular component, GO:0030430)
- 1a: located in, EXP PMID:26773386; located in, ISS; located in, IDA PMID:26773386
- rep: located in, EXP PMID:26773386; located in, ISS; located in, IDA PMID:26773386

host cell endoplasmic reticulum (cellular component, GO:0044165)
- E (Envelope small membrane protein): part of, IDA PMID:23332027; located in, EXP PMID:33486326
- 1a: located in, ISS
- rep: located in, ISS

host cell endoplasmic reticulum-Golgi intermediate compartment (cellular component, GO:0044172)
- N (Nucleoprotein): located in, EXP PMID:32719955

host cell membrane (cellular component, GO:0033644)
- 1a: located in, ISS
- rep: located in, ISS

host cell nucleus (cellular component, GO:0042025)
- E: part of, IDA PMID:23332027
- 1a: located in, EXP PMID:26773386; located in, IDA PMID:26773386; located in, IDA PMID:28715653
- rep: located in, EXP PMID:26773386; located in, IDA PMID:26773386; located in, IDA PMID:28715653
